GOBP_REGULATION_OF_MEMBRANE_DEPOLARIZATION_DURING_ACTION_POTENTIAL
Homo sapiens, MSigDB 2026.2.Hs, GO biological process

regulation of membrane depolarization during action potential

Exact source: GO:0098902

Members (7):
ANK3, CAV3, CLCN2, MIR208A, PTPN3, RANGRF, SLMAP
